Anovulation
Homo sapiens, Harmonizome dataset DisGeNET Gene-Phenotype Associations

Link: https://www.disgenet.org/browser/0/1/0/C0003128
Set type: phenotype
Association: gene-phenotype associations curated from genetic association studies
Measurement: genetic association by data aggregation from genome-wide association and other genetic association studies

Genes (31):
BRD2, INSR, DRD2, PRL, AMH, KISS1R, DENND1A, MAPK3, LHCGR, IL1B, MPO, DRD3, NR5A2, MMP9, FSHR, INS, TRH, FURIN, ESR2, AOPEP, MAP3K8, STAU1, CYP19A1, NPPC, NPR2,
BMP15, VEGFA, PHB1, LOX, EPHA7, PAPSS2
